Organism: Homo sapiens
Source: GeneSigDB
Tissue: Intestine
Study organism: Human
Platform: affy_U133A
Source paper: PMID 17297478, Table11

Genes (35):
ADH1C, ALDOB, ARX, BTNL8, C6orf58, CLDN18, CLDN23, COL10A1, COL11A1, COL8A1, CPS1, CTHRC1, FAP, FN1, FNDC1, GAS1, GP2, HAVCR2, HBA1, HBB, HEPACAM2, IGF2BP3, INHBA, ITGBL1, NDUFA7,
OTC, POLD4, REG1A, REG3A, REG4, SFRP2, SFRP4, SPP1, SULF1, TFF2

Signature: Intestine_Vecchi07_40genes
Table 1. List of the top 20 up- and downregulated genes differentially expressed in EGC and AGC
